Organism: Caenorhabditis elegans
Source: Gene Ontology annotations
Aspect: cellular component
Evidence codes: IBA biological aspect of ancestor

Genes annotated directly (1):
- ppcd-1 (Flavoprotein domain-containing protein): part of, IBA

GO term: phosphopantothenoylcysteine decarboxylase complex
A protein complex that catalyzes decarboxylation of 4'-phosphopantothenoylcysteine to yield 4'-phosphopantetheine; this is the third step in the biosynthesis of Coenzyme A. The complex is homotrimeric in many eukaryotes, but is a heterotrimer in Saccharomyces.
Identifier: GO:0071513
Parent terms: is a catalytic complex; part of cytoplasm
